# mRNA splicing, via spliceosome

Organism: Candida dubliniensis CD36
Source: Gene Ontology annotations
Aspect: biological process
Evidence codes: IEA electronic annotation

The joining together of exons from one or more primary transcripts of messenger RNA (mRNA) and the excision of intron sequences, via a spliceosomal mechanism, so that mRNA consisting only of the joined exons is produced.

Genes annotated directly: acts upstream of or within, IEA (12):
- CD36_45900 (mRNA splicing protein)
- CD36_80120 (mRNA splicing protein)
- TRY2 (Try2p)
- SLU7 (mRNA splicing protein)
- CD36_04720 (uncharacterized protein)
- CD36_83280 (uncharacterized protein)
- CD36_87390 (E3 ubiquitin-protein ligase)
- PRP3 (U4/U6-U5 snRNP complex subunit)
- CD36_11930 (uncharacterized protein)
- CD36_52900 (mRNA splicing protein)
- PRP8 (U4/U6-U5 snRNP complex subunit)
- PRP45 (mRNA splicing protein)

Further genes annotated to more specific terms (13):
- CD36_04540 (uncharacterized protein)
- CD36_10580 (uncharacterized protein)
- CD36_11810 (U2-type spliceosomal complex subunit)
- CD36_17600 (uncharacterized protein)
- CD36_18520 (mRNA splicing protein)
- CD36_20690 (uncharacterized protein)
- CD36_20950 (U4/U6-U5 snRNP complex subunit)
- CD36_21090 (U2 snRNP complex subunit)
- CD36_26050 (uncharacterized protein)
- CD36_41270 (uncharacterized protein)
- CD36_61330 (uncharacterized protein)
- DBR1 (RNA lariat debranching enzyme)
- SMD3 (mRNA splicing protein)

Identifier: GO:0000398
Synonyms: nuclear mRNA splicing, via spliceosome
Parent terms: is a RNA splicing, via transesterification reactions with bulged adenosine as nucleophile; is a mRNA processing
Child terms with annotated genes: spliceosomal complex assembly (1); spliceosomal snRNP assembly (6); mRNA cis splicing, via spliceosome (10)
